# decreased circulating interleukin-1 beta level

Organism: Mus musculus
Source: Mouse Genome Informatics, Mammalian Phenotype annotations of single-gene genotypes

reduction in the amount in the blood of an interleukin-1 subtype that is synthesized as an inactive membrane-bound pro-protein on monocytes, macrophages and other cells; proteolytic processing of the precursor form by caspase 1 results in release of the active form of interleukin-1beta from the membrane

Genes whose perturbation gives this phenotype (25):
- Jmjd8 (jumonji domain containing 8): Jmjd8<em1Kaso>/Jmjd8<em1Kaso> PMID:34957483
- Lacc1 (laccase domain containing 1): Lacc1<em1Arkr>/Lacc1<em1Arkr> PMID:27478939; Lacc1<em2Arkr>/Lacc1<em2Arkr> PMID:27478939
- Gbp5 (guanylate binding protein 5): Gbp5<tm1Tigm>/Gbp5<tm1Tigm> PMID:22461501
- Il1b (interleukin 1 beta): Il1b<tm1Lvp>/Il1b<tm1Lvp> PMID:7621081; Il1b<tm1Yiw>/Il1b<tm1Yiw> PMID:9565638
- Pycard (PYD and CARD domain containing): Pycard<tm1Flv>/Pycard<tm1Flv> PMID:16546100; Pycard<tm1Vmd>/Pycard<tm1Vmd> PMID:22002608
- Ccdc92 (coiled-coil domain containing 92): Ccdc92<tm1a(KOMP)Mbp>/Ccdc92<tm1a(KOMP)Mbp> PMID:36594018
- Prkce (protein kinase C, epsilon): Prkce<tm1Bsca>/Prkce<tm1Bsca> PMID:11696589
- Ifi204 (interferon activated gene 204): Ifi204<tm1.1Cjul>/Ifi204<tm1.1Cjul> PMID:29472103
- Il6ra (interleukin 6 receptor, alpha): Il6ra<tm1.2Jcbr>/Il6ra<tm1.2Jcbr> PMID:22467660
- Tnf (tumor necrosis factor): Tnf<tm1Sek>/Tnf<tm1Sek> PMID:9426403
- Mtfmt (mitochondrial methionyl-tRNA formyltransferase): Mtfmt<em1Heb>/Mtfmt<+> PMID:36983072
- Hectd3 (HECT domain E3 ubiquitin protein ligase 3): Hectd3<tm1Lex>/Hectd3<tm1Lex> PMID:29920190
- Peli2 (pellino 2): Peli2<tm1.1Arte>/Peli2<tm1.1Arte> PMID:29674674
- Slc15a4 (solute carrier family 15, member 4): Slc15a4<tm1Tkyo>/Slc15a4<tm1Tkyo> PMID:21277849
- Pilrb1 (paired immunoglobin-like type 2 receptor beta 1): Pilrb1<tm1Pgh>/Pilrb1<tm1Pgh> PMID:20065029
- Nfe2l2 (nuclear factor, erythroid derived 2, like 2): Nfe2l2<tm1Ywk>/Nfe2l2<tm1Ywk> PMID:12101242
- Nfkbib (nuclear factor of kappa light polypeptide gene enhancer in B cells inhibitor, beta): Nfkbib<tm1Bal>/Nfkbib<tm1Bal> PMID:20740013
- Smg1 (SMG1 nonsense mediated mRNA decay associated PI3K related kinase): Smg1<Gt(AG0297)Wtsi>/Smg1<+> PMID:23277562
- Nlrp3 (NLR family, pyrin domain containing 3): Nlrp3<tm1Flv>/Nlrp3<tm1Flv> PMID:16546100; Nlrp3<tm1Vmd>/Nlrp3<tm1Vmd> PMID:22002608
- Parp1 (poly (ADP-ribose) polymerase family, member 1): Parp1<tm2Zqw>/Parp1<tm2Zqw> PMID:15489954
- Ifit2 (interferon-induced protein with tetratricopeptide repeats 2): Ifit2<tm1.1Ebsb>/Ifit2<tm1.1Ebsb> PMID:24014876
- F3 (coagulation factor III, tissue factor): F3<tm1.1Dwr>/F3<tm1.1Dwr> PMID:15215187
- Tnfrsf1a (tumor necrosis factor receptor superfamily, member 1a): Tnfrsf1a<tm2.1Rsie>/Tnfrsf1a<+> PMID:20457915; Tnfrsf1a<tm1Rsie>/Tnfrsf1a<tm1Rsie> PMID:20457915
- Tlr2 (toll-like receptor 2): Tlr2<tm1Aki>/Tlr2<tm1Aki> PMID:16980352
- Casp4 (caspase 4, apoptosis-related cysteine peptidase): Casp4<tm1Yuan>/Casp4<tm1Yuan> PMID:9491891; Casp4<tm1.1Vmd>/Casp4<tm1.1Vmd> PMID:22002608

Identifier: MP:0008642
Synonyms: decreased circulating catabloin level; decreased circulating IL-1 beta level; decreased circulating IL-1b level; decreased circulating Il1b level; reduced circulating catabloin level; reduced circulating IL-1 beta level
Parent terms: is a decreased circulating interleukin-1 level; is a abnormal circulating interleukin-1 beta level
